Ascidia sydneiensis samea: curated Gene Ontology annotations
Source: UniProt-GOA
Evidence codes: IPI physical interaction

protein binding (molecular function, GO:0005515)
- VIP1 (Vanabin-interacting protein 1): enables, IPI with UniProtKB:Q86BW2 PMID:17376595
- VANABIN2 (Vanadium-binding protein 2): enables, IPI with UniProtKB:A4F2K9 PMID:17376595
